Organism: Homo sapiens
Source: Harmonizome dataset NURSA Protein Complexes
Set type: protein complex
Association: protein-protein complex associations by identification of protein in complex recovered using IP-MS
Measurement: protein complex by immuno-precipitation followed by mass spectrometry

Genes (134):
ACTB ACTBL2 ACTG1 ACTG2 AHNAK ALYREF ARCN1 ARL1 BAG3 BRAP CALR CCAR2 CDK7 CLTC CSTA CTSD DCD DCTN2 DCTN4 DDB1 DDX17 DDX3X DDX5 DHX15 DHX9
DKC1 DNAJA1 DNM1L DNTTIP1 DSG1 DSP EAF1 EEF1A1 EEF1A2 EEF1D EEF1G EHD4 EIF3B EIF3I EIF3L FHL3 FLACC1 FLNA FLNB FUS GFER GREB1 GREB1L GTF2H1 GTF3C5
H2BC10 HDAC1 HDAC2 HNRNPA1 HNRNPA2B1 HNRNPA3 HNRNPF HNRNPK HNRNPM HNRNPU HSP90AA1 HSP90AB1 HSPA1A HSPA1B HSPA1L HSPA2 HSPA5 HSPA6 HSPA8 HSPB1 LGALS7B LMNA MARK2 MIDEAS MYL12B
MYL6B NOLC1 NONO NOP56 NOSIP PCBP1 PCBP2 PCMTD2 PHGDH PIH1D2 PKP3 POLDIP3 POLR1C POLR2E PPIB PPP1CA PTBP1 PTBP3 PUF60 RARS1 RAVER1 RBMX RFC3 RPLP0 RUVBL1
RUVBL2 S100A7 S100A9 SAMD1 SERPINB4 SET SNRPB SNRPF STIP1 STUB1 SUB1 SYNCRIP TACC1 TCOF1 THEMIS TOP2A TOP2B TRIM21 TUBA1B TUBA1C TUBA3E TUBAL3 TUBB TUBB2A TUBB3
TUBB4B TUBB6 UBQLN4 VIM XRCC1 YARS1 YLPM1 ZBTB40 ZYX

Gene set: BL9241 (GREB1)
